# cardiac atrium formation

Organism: Sus scrofa
Source: Gene Ontology annotations
Aspect: biological process
Evidence codes: IEA electronic annotation

The developmental process pertaining to the initial formation of a cardiac atrium from unspecified parts. A cardiac atrium receives blood from a vein and pumps it to a cardiac ventricle.

Genes annotated directly (2):
- BMP2 (bone morphogenetic protein 2): involved in, IEA
- MESP1 (mesoderm posterior bHLH transcription factor 1): involved in, IEA

Identifier: GO:0003210
Parent terms: is a cardiac chamber formation; part of cardiac atrium morphogenesis
